Drug Use Disorders
Homo sapiens, DisGeNET, curated associations

UMLS: C0013222
Class: Mental or Behavioral Dysfunction

Associated genes (115):
- DRD2 (dopamine receptor D2): score 0.32; CTD; 1 papers
- ADARB2 (adenosine deaminase RNA specific B2 (inactive)): score 0.30; CTD; 1 papers
- ATP1B1 (ATPase Na+/K+ transporting subunit beta 1): score 0.30; CTD; 1 papers
- CDH13 (cadherin 13): score 0.30; CTD; 1 papers
- CFTR (CF transmembrane conductance regulator): score 0.30; CTD; 1 papers
- CHRM2 (cholinergic receptor muscarinic 2): score 0.30; CTD; 1 papers
- CHRNA5 (cholinergic receptor nicotinic alpha 5 subunit): score 0.30; CTD; 1 papers
- CNR1 (cannabinoid receptor 1): score 0.30; CTD; 3 papers
- CYP2D6 (cytochrome P450 family 2 subfamily D member 6 (gene/pseudogene)): score 0.30; CTD; 1 papers
- DDX1 (DEAD-box helicase 1): score 0.30; CTD; 1 papers
- DNAH8 (dynein axonemal heavy chain 8): score 0.30; CTD; 1 papers
- DOCK1 (dedicator of cytokinesis 1): score 0.30; CTD; 1 papers
- DSCAM (DS cell adhesion molecule): score 0.30; CTD; 1 papers
- EHHADH (enoyl-CoA hydratase and 3-hydroxyacyl CoA dehydrogenase): score 0.30; CTD; 1 papers
- ETV6 (ETS variant transcription factor 6): score 0.30; CTD; 1 papers
- FAAH (fatty acid amide hydrolase): score 0.30; CTD; 2 papers
- FHIT (fragile histidine triad diadenosine triphosphatase): score 0.30; CTD; 1 papers
- GRIA4 (glutamate ionotropic receptor AMPA type subunit 4): score 0.30; CTD; 1 papers
- GRIK2 (glutamate ionotropic receptor kainate type subunit 2): score 0.30; CTD; 1 papers
- GRM5 (glutamate metabotropic receptor 5): score 0.30; CTD; 1 papers
- GRM7 (glutamate metabotropic receptor 7): score 0.30; CTD; 1 papers
- INSR (insulin receptor): score 0.30; CTD; 1 papers
- AFF3 (ALF transcription elongation factor 3): score 0.30; CTD; 1 papers
- ABLIM1 (actin binding LIM protein 1): score 0.30; CTD; 1 papers
- MSRA (methionine sulfoxide reductase A): score 0.30; CTD; 1 papers
- MYO6 (myosin VI): score 0.30; CTD; 1 papers
- NPY (neuropeptide Y): score 0.30; CTD; 1 papers
- NRCAM (neuronal cell adhesion molecule): score 0.30; CTD; 1 papers
- OPRD1 (opioid receptor delta 1): score 0.30; CTD; 2 papers
- OPRM1 (opioid receptor mu 1): score 0.30; CTD; 1 papers
- PBX1 (PBX homeobox 1): score 0.30; CTD; 1 papers
- PDE1C (phosphodiesterase 1C): score 0.30; CTD; 1 papers
- PMAIP1 (phorbol-12-myristate-13-acetate-induced protein 1): score 0.30; CTD; 1 papers
- PRKCE (protein kinase C epsilon): score 0.30; CTD; 1 papers
- PRKCH (protein kinase C eta): score 0.30; CTD; 1 papers
- QSOX1 (quiescin sulfhydryl oxidase 1): score 0.30; CTD; 1 papers
- RAD51B (RAD51 paralog B): score 0.30; CTD; 1 papers
- SLC6A4 (solute carrier family 6 member 4): score 0.30; CTD; 1 papers
- SLC10A2 (solute carrier family 10 member 2): score 0.30; CTD; 1 papers
- SLC22A3 (solute carrier family 22 member 3): score 0.30; CTD; 1 papers
- EIPR1 (EARP complex and GARP complex interacting protein 1): score 0.30; CTD; 1 papers
- CSRP3 (cysteine and glycine rich protein 3): score 0.30; CTD; 1 papers
- BCAR3 (BCAR3 adaptor protein, NSP family member): score 0.30; CTD; 1 papers
- MKNK1 (MAPK interacting serine/threonine kinase 1): score 0.30; CTD; 1 papers
- PRPF4 (pre-mRNA splicing tri-snRNP complex factor PRPF4): score 0.30; CTD; 1 papers
- PIWIL1 (piwi like RNA-mediated gene silencing 1): score 0.30; CTD; 1 papers
- NRXN3 (neurexin 3): score 0.30; CTD; 1 papers
- AKAP7 (A-kinase anchoring protein 7): score 0.30; CTD; 1 papers
- CXCL14 (C-X-C motif chemokine ligand 14): score 0.30; CTD; 1 papers
- CHD1L (chromodomain helicase DNA binding protein 1 like): score 0.30; CTD; 1 papers
- SLK (STE20 like kinase): score 0.30; CTD; 1 papers
- FARP1 (FERM, ARH/RhoGEF and pleckstrin domain protein 1): score 0.30; CTD; 1 papers
- PATJ (PATJ crumbs cell polarity complex component): score 0.30; CTD; 1 papers
- ABCC4 (ATP binding cassette subfamily C member 4 (PEL blood group)): score 0.30; CTD; 1 papers
- KLF12 (KLF transcription factor 12): score 0.30; CTD; 1 papers
- PLA2R1 (phospholipase A2 receptor 1): score 0.30; CTD; 1 papers
- LIMCH1 (LIM and calponin homology domains 1): score 0.30; CTD; 1 papers
- SAMD4A (sterile alpha motif domain containing 4A): score 0.30; CTD; 1 papers
- XPO6 (exportin 6): score 0.30; CTD; 1 papers
- FKBP15 (FKBP prolyl isomerase family member 15): score 0.30; CTD; 1 papers
- SYNE1 (spectrin repeat containing nuclear envelope protein 1): score 0.30; CTD; 1 papers
- RHBDD3 (rhomboid domain containing 3): score 0.30; CTD; 1 papers
- TIAM2 (TIAM Rac1 associated GEF 2): score 0.30; CTD; 1 papers
- FAM184B (family with sequence similarity 184 member B): score 0.30; CTD; 1 papers
- CTNNA3 (catenin alpha 3): score 0.30; CTD; 1 papers
- CD274 (CD274 molecule): score 0.30; CTD; 1 papers
- NME7 (NME/NM23 family member 7): score 0.30; CTD; 1 papers
- POLR1D (RNA polymerase I and III subunit D): score 0.30; CTD; 1 papers
- SLC45A2 (solute carrier family 45 member 2): score 0.30; CTD; 1 papers
- MPC1 (mitochondrial pyruvate carrier 1): score 0.30; CTD; 1 papers
- CHCHD3 (coiled-coil-helix-coiled-coil-helix domain containing 3): score 0.30; CTD; 1 papers
- APPL2 (adaptor protein, phosphotyrosine interacting with PH domain and leucine zipper 2): score 0.30; CTD; 1 papers
- CCDC91 (coiled-coil domain containing 91): score 0.30; CTD; 1 papers
- PACS1 (phosphofurin acidic cluster sorting protein 1): score 0.30; CTD; 1 papers
- FRMD4A (FERM domain containing 4A): score 0.30; CTD; 1 papers
- WDR11 (WD repeat domain 11): score 0.30; CTD; 1 papers
- PARVA (parvin alpha): score 0.30; CTD; 1 papers
- MYO5C (myosin VC): score 0.30; CTD; 1 papers
- TENM2 (teneurin transmembrane protein 2): score 0.30; CTD; 1 papers
- GBA3 (glucosylceramidase beta 3 (gene/pseudogene)): score 0.30; CTD; 1 papers
- XYLT1 (xylosyltransferase 1): score 0.30; CTD; 1 papers
- CSMD1 (CUB and Sushi multiple domains 1): score 0.30; CTD; 1 papers
- CDCP1 (CUB domain containing protein 1): score 0.30; CTD; 1 papers
- PCDH15 (protocadherin related 15): score 0.30; CTD; 1 papers
- FAM184A (family with sequence similarity 184 member A): score 0.30; CTD; 1 papers
- ZNF385D (zinc finger protein 385D): score 0.30; CTD; 1 papers
- TTC21B (tetratricopeptide repeat domain 21B): score 0.30; CTD; 1 papers
- THSD4 (thrombospondin type 1 domain containing 4): score 0.30; CTD; 1 papers
- SEMA6D (semaphorin 6D): score 0.30; CTD; 1 papers
- CSRNP3 (cysteine and serine rich nuclear protein 3): score 0.30; CTD; 1 papers
- ZNF606 (zinc finger protein 606): score 0.30; CTD; 1 papers
- FHOD3 (formin homology 2 domain containing 3): score 0.30; CTD; 1 papers
- COLEC12 (collectin subfamily member 12): score 0.30; CTD; 1 papers
- LRMDA (leucine rich melanocyte differentiation associated): score 0.30; CTD; 1 papers
- RTL6 (retrotransposon Gag like 6): score 0.30; CTD; 1 papers
- HYCC1 (hyccin PI4KA lipid kinase complex subunit 1): score 0.30; CTD; 1 papers
- AGBL4 (AGBL carboxypeptidase 4): score 0.30; CTD; 1 papers
- ZNF804A (zinc finger protein 804A): score 0.30; CTD; 1 papers
- CADPS2 (calcium dependent secretion activator 2): score 0.30; CTD; 1 papers
- SLC2A13 (solute carrier family 2 member 13): score 0.30; CTD; 1 papers
- XKR4 (XK related 4): score 0.30; CTD; 1 papers
- CSMD3 (CUB and Sushi multiple domains 3): score 0.30; CTD; 1 papers
- ANO4 (anoctamin 4): score 0.30; CTD; 1 papers
- BPIFA2 (BPI fold containing family A member 2): score 0.30; CTD; 1 papers
- MACROD2 (mono-ADP ribosylhydrolase 2): score 0.30; CTD; 1 papers
- MPP7 (MAGUK p55 scaffold protein 7): score 0.30; CTD; 1 papers
- SPMIP5 (sperm microtubule inner protein 5): score 0.30; CTD; 1 papers
- LDLRAD3 (low density lipoprotein receptor class A domain containing 3): score 0.30; CTD; 1 papers
- OR51E1 (olfactory receptor family 51 subfamily E member 1): score 0.30; CTD; 1 papers
- C19orf18 (chromosome 19 open reading frame 18): score 0.30; CTD; 1 papers
- ZNF366 (zinc finger protein 366): score 0.30; CTD; 1 papers
- CERS6 (ceramide synthase 6): score 0.30; CTD; 1 papers
- HSPA12A (heat shock protein family A (Hsp70) member 12A): score 0.30; CTD; 1 papers
- TMPRSS7 (transmembrane serine protease 7): score 0.30; CTD; 1 papers
- C5orf63 (chromosome 5 open reading frame 63): score 0.30; CTD; 1 papers
